# syndromic microphthalmia

Organism: Homo sapiens
Source: Rat Genome Database disease ontology annotations
Evidence codes: IAGP association of genotype and phenotype

A microphthalmia that occurs as part of a syndrome that affects other organs and tissues in the body.

Genes annotated directly (7):
- ARHGEF12 (Rho guanine nucleotide exchange factor 12): IAGP from ClinVar PMID:25741868
- PTEN (phosphatase and tensin homolog): IAGP from ClinVar PMID:25741868
- HCCS (holocytochrome c synthase): IAGP from ClinVar PMID:31690835
- PORCN (porcupine O-acyltransferase): IAGP from ClinVar PMID:25741868
- MED13L (mediator complex subunit 13L): IAGP from ClinVar PMID:25741868
- FAT1 (FAT atypical cadherin 1): IAGP from ClinVar PMID:25741868
- TLK2 (tousled like kinase 2): IAGP from ClinVar PMID:25741868

Further genes annotated to more specific terms (22):
ALDH1A3, BCOR, BMP4, COX7B, ELP4, HMGB3, MAB21L2, NAA10, NDUFB11, NHS, NR6A1, OTX2, PAX6, RARB, RAX, SEMA3E, SIX6, SMARCA4, SOX2, STRA6, VAX1, WNT7B

Identifier: DOID:0080636
Parent terms: is a microphthalmia
Child terms with annotated genes: syndromic microphthalmia 16 (1); syndromic microphthalmia 1 (2); syndromic microphthalmia 12 (1); syndromic microphthalmia 3 (2); syndromic microphthalmia 14 (1); syndromic microphthalmia 11 (1); syndromic microphthalmia 6 (1); syndromic microphthalmia 5 (6); syndromic microphthalmia 9 (6); linear skin defects with multiple congenital anomalies 1 (3); syndromic microphthalmia 2 (1); syndromic microphthalmia 13 (1)
